Organism: Homo sapiens
Source: Harmonizome
Chemical-gene interactions curated from literature

## PH 163
Genes: EPX, IL13, LTB4R, MPO, MUC5AC

## dyclonine
N-Ethylpiperidine in which one of the hydrogens attached to the methyl group is substituted by a 4-butoxybenzoyl group. (Chemical Entities of Biological Interest Ontology, CHEBI_4724)
Genes: SLC22A2

## 2,7-diaminomitosene
Genes: NQO1

## Thyronines
Genes: UCP3

## PF 00477736
Genes: CHEK1

## pycnidione
Genes: BIRC5, CASP3, CASP8, CCND1, CCNE1, SERPINE1

## Butyrylthiocholine
Genes: BCHE

## PM 00104
Genes: ZNF93

## Cyclohexylamines
Genes: AR

## terbacil
An organohalogen compound that has formula C9H13ClN2O2. (Chemical Entities of Biological Interest Ontology, CHEBI_9447)
Genes: PDE4A

## shexiang baoxin
Genes: CYP3A4

## Rhamnose
A deoxymannose sugar that is the 6-deoxy derivative of hexose. (Chemical Entities of Biological Interest Ontology, CHEBI_26546)
Genes: OAT

## endothall
Genes: JUN

## benzil
An alpha-diketone that is ethane-1,2-dione substituted by phenyl groups at positions 1 and 2 respectively. (Chemical Entities of Biological Interest Ontology, CHEBI_51507)
Genes: DHRS3, DHRS7, EPHX2

## tetrahydrocurcumin
A beta-diketone that is curcumin in which both of the double bonds have been reduced to single bonds. (Chemical Entities of Biological Interest Ontology, CHEBI_67263)
Genes: APP, CAT, HMGCR, LCAT, LPL

## ligustilide
Genes: HMOX1, NQO1, UGT1A1

## NS 1652
Genes: IFNG, NOS2

## EUK-134
Genes: CASP3, CASP9, CDC25C

## spiruchostatin B
Genes: BID, CASP3, CASP8

## Diacetyl
Genes: AKR1B1, AKR1B10, B3GAT3, NFE2L2, SCGB1A1, TNC

## rhyncophylline
Genes: GRIN2B

## nylestriol
Genes: CALCA, EDN1

## Minoxidil
A pyrimidine N-oxide that is pyrimidine-2,4-diamine 3-oxide substituted by a piperidin-1-yl group at position 6. (Chemical Entities of Biological Interest Ontology, CHEBI_6942)
Genes: REN, SULT1A1, SULT1A3

## farnesal
A farnesane sesquiterpenoid that has formula C15H24O. (Chemical Entities of Biological Interest Ontology, CHEBI_24012)
Genes: AKR1B10, AKR1C3

## nisoxetine
A secondary amino compound that is N-methyl-3-phenylpropan-1-amine substitued at position 3 by a 2-methoxyphenoxy group. (Chemical Entities of Biological Interest Ontology, CHEBI_73410)
Genes: SLC6A2, SLC6A4

## Azepines
Genes: DRD2, HTR3A

## desmethylastemizole
Genes: KCNH1, KCNH2

## norclozapine
Genes: CYP1A2, HTR2A

## ceftazidime monobactam
Genes: PGD

## sibutramine
Genes: CYP2B6, CYP2C19, CYP2D6


Collection: CTD Gene-Chemical Interactions
